GOMF_L_LEUCINE_TRANSMEMBRANE_TRANSPORTER_ACTIVITY
Mus musculus, MSigDB 2026.2.Mm, GO molecular function

L-leucine transmembrane transporter activity

Exact source: GO:0015190

Members (8):
- Slc7a8 (solute carrier family 7 (cationic amino acid transporter, y+ system), member 8)
- Slc43a1 (solute carrier family 43, member 1)
- Slc38a9 (solute carrier family 38, member 9)
- Slc3a2 (solute carrier family 3 (activators of dibasic and neutral amino acid transport), member 2)
- Slc7a5 (solute carrier family 7 (cationic amino acid transporter, y+ system), member 5)
- Slc6a14 (solute carrier family 6 (neurotransmitter transporter), member 14)
- Slc43a2 (solute carrier family 43, member 2)
- Slc7a4 (solute carrier family 7 (cationic amino acid transporter, y+ system), member 4)
